Organism: Arabidopsis thaliana
Source: Gene Ontology annotations
Aspect: biological process
Evidence codes: IBA biological aspect of ancestor; IEA electronic annotation; IMP mutant phenotype

Genes annotated directly (2):
- AT3G08880 (plectin-like protein): acts upstream of or within, IMP PMID:29356153 | involved in, IEA; IBA
- AT5G01570 (plectin-like protein): involved in, IEA

Further genes annotated to more specific terms (24):
APC6, AT1G69400, AT5G26640, BUB3.2, PPK1, MAD2, APC8, UBC20, BUB3.1, UBC19, APC7, AT5G63135, ATZW10, APC2, AT1G19880, EMB2771, AT5G05510, AT1G06590, MAD1, APC11, AT2G20635, HBT, CDC27a, BUBR1

GO term: regulation of chromosome segregation
Any process that modulates the frequency, rate or extent of chromosome segregation, the process in which genetic material, in the form of chromosomes, is organized and then physically separated and apportioned to two or more sets.
Identifier: GO:0051983
Parent terms: is a regulation of cell cycle process
Regulates: regulates chromosome segregation
Child terms with annotated genes: regulation of sister chromatid segregation (23); positive regulation of chromosome segregation (1); negative regulation of chromosome segregation (10); regulation of chromosome separation (17)
